GO term: sulfate ion homeostasis
Species: Canis lupus familiaris
Database: Gene Ontology annotations
Description: Any process involved in the maintenance of an internal steady state of sulfate ions within an organism or cell.
Identifier: GO:0055063
Synonyms: sulfate homeostasis; sulphate ion homeostasis
Parent terms: is a inorganic ion homeostasis
Aspect: biological process
Evidence codes: IEA electronic annotation

Genes annotated directly (1):
- GLRX5 (glutaredoxin 5): involved in, IEA
